notochord development
Canis lupus familiaris, Gene Ontology annotations

The process whose specific outcome is the progression of the notochord over time, from its formation to the mature structure. The notochord is a mesoderm-derived structure located ventral of the developing nerve cord. In vertebrates, the notochord serves as a core around which other mesodermal cells form the vertebrae. In the most primitive chordates, which lack vertebrae, the notochord persists as a substitute for a vertebral column.

Identifier: GO:0030903
Parent terms: is a embryonic organ development
Child terms with annotated genes: notochord morphogenesis (2)
Aspect: biological process
Evidence codes: IEA electronic annotation

Genes annotated directly (2):
- ID3 (inhibitor of DNA binding 3): involved in, IEA
- COBL (cordon-bleu WH2 repeat protein): involved in, IEA

Further genes annotated to more specific terms (2):
CRB2, PPP1R35
